# MANOALIDE

Organism: Homo sapiens
Source: Probes & Drugs

Targets (3):
- PLA2G1B (phospholipase A2 group IB): biochemical pActivity 5.41
- PLA2G2A (phospholipase A2 group IIA): inhibitor; biochemical pActivity 5.41
- POLK (DNA polymerase kappa): biochemical pActivity 5.36
